# Bronchiectasis

Organism: Homo sapiens
Source: Enrichr library Jensen DISEASES
Set type: genes associated with a disease
Resource: http://diseases.jensenlab.org/

Genes (18):
SERPINA1 CD40LG ALB BPI CXCL8 AGFG2 NODAL DNAI1 FLNC STUM CCDC40 DNAH11 CD79A CFTR MUC5B ELANE CD4 CRP
